Organism: Homo sapiens
Source: miEAA, NPInter precursor

microRNAs (2):
hsa-mir-181c hsa-mir-181d

microRNA set: C16orf80
